GO term: CTP metabolic process
Species: Homo sapiens
Database: Gene Ontology annotations
Description: The chemical reactions and pathways involving CTP, cytidine triphosphate.
Identifier: GO:0046036
Synonyms: CTP metabolism
Parent terms: is a nucleoside triphosphate metabolic process; is a pyrimidine ribonucleoside triphosphate metabolic process; is a pyrimidine ribonucleotide metabolic process
Child terms with annotated genes: CTP biosynthetic process (16); CTP catabolic process (1)
Aspect: biological process
Evidence codes: IBA biological aspect of ancestor; IDA direct assay; IEA electronic annotation

Genes annotated directly (2):
- ENTPD4 (ectonucleoside triphosphate diphosphohydrolase 4): involved in, IDA PMID:10858452; IBA; IEA
- ENTPD7 (ectonucleoside triphosphate diphosphohydrolase 7): involved in, IBA; IEA

Further genes annotated to more specific terms (16):
CAD, CTPS1, CTPS2, DHODH, NME1, NME2, NME3, NME4, NME5, NME6, NME7, NME9, UCK1, UCK2, UCKL1, UMPS
